GO term: NADPH pyrophosphatase activity
Species: Bos taurus
Database: Gene Ontology annotations
Description: Catalysis of the reaction: NADPH + H2O = NMNH + ADP.
Identifier: GO:0010943
Parent terms: is a dinucleotide phosphatase activity
Aspect: molecular function
Evidence codes: IEA electronic annotation; ISS sequence or structural similarity

Genes annotated directly (1):
- NUDT12 (nudix hydrolase 12): enables, ISS; IEA
